# protein complex oligomerization

Organism: Escherichia coli K-12
Source: Gene Ontology annotations
Aspect: biological process
Evidence codes: IDA direct assay; IEA electronic annotation; IPI physical interaction

The process of creating protein oligomers, compounds composed of a small number, usually between three and ten, of component monomers; protein oligomers may be composed of different or identical monomers. Oligomers may be formed by the polymerization of a number of monomers or the depolymerization of a large protein polymer.

Genes annotated directly (5):
- argR (DNA-binding transcriptional dual regulator ArgR): involved in, IEA
- hscB: involved in, IEA
- nusA (transcription termination/antitermination protein NusA): involved in, IDA PMID:23907089
- rne (ribonuclease E): involved in, IPI with rne PMID:15236960
- torD (trimethylamine-N-oxide reductase-specific chaperone): involved in, IEA

Further genes annotated to more specific terms (74):
mscS, gshB, glgC, metC, aspA, gabD, rapZ, tar, nagA, gpt, rarA, yieF, kbaY, gltA, secB, yfaU, gutQ, rihB, pepP, ydiF, dnaT, ppnN, dut, pyrB, betB,
rfbA, cpoB, gmhA, tauD, pyrG, cusC, pfkA, ppc, speA, fabI, gldA, ybgI, thrA, yihU, eutN, hiuH, ydjI, rhaA, ansA, yihS, ompF, hspQ, yeiG, kdsD, ssuD,
purU, ridA, eutS, nadR, folM, hpt, patD, eutM, ldhA, ansB, guaB, moaB, mgsA, xapA, srlD, ubiD, prs, can, matP, rihA, dcd, ydfG, adhE, rraA

Identifier: GO:0051259
Synonyms: protein oligomer assembly; protein oligomer formation; protein oligomerization
Parent terms: is a protein-containing complex assembly
Child terms with annotated genes: protein hexamerization (13); protein homooligomerization (60); protein tetramerization (49); protein trimerization (10)
